Gene list: cartilage morphogenesis
Species: Danio rerio
Database: FishEnrichr library Phenotype GeneRIF Predicted zscore
Set type: genes predicted for the term from their co-expression with genes already linked to it

Genes (74):
- ackr3b (atypical chemokine receptor 3b)
- ajuba (ajuba LIM protein)
- alcamb (activated leukocyte cell adhesion molecule b)
- amotl2a (angiomotin like 2a)
- arf1 (ARF GTPase 1)
- bms1 (BMS1 ribosome biogenesis factor)
- boc (BOC cell adhesion associated, oncogene regulated)
- cdh2 (cadherin 2, type 1, N-cadherin (neuronal))
- cdon (cell adhesion associated, oncogene regulated)
- cemip2 (cell migration inducing hyaluronidase 2)
- cers2b (ceramide synthase 2b)
- col18a1a (collagen type XVIII alpha 1 chain a)
- col4a5 (collagen type IV alpha 5 chain)
- col4a6 (collagen, type IV, alpha 6)
- creb3l2 (cAMP responsive element binding protein 3 like 2)
- ctnna1 (catenin alpha 1)
- dld (deltaD)
- dlx3b (distal-less homeobox 3b)
- dusp6 (dual specificity phosphatase 6)
- dvl2 (dishevelled segment polarity protein 2)
- efnb2b (ephrin B2b)
- ephb4a (eph receptor B4a)
- ephb4b (eph receptor B4b)
- erbb2 (erb-b2 receptor tyrosine kinase 2)
- etv4 (ETS variant transcription factor 4)
- fbl (fibrillarin rRNA 2'-O-methyltransferase)
- fbn3 (fibrillin 3)
- fgf3 (fibroblast growth factor 3)
- fgfr1a (fibroblast growth factor receptor 1a)
- frem1b (Fras1 related extracellular matrix 1b)
- fzd2 (frizzled class receptor 2)
- fzd7a (frizzled class receptor 7a)
- fzd7b (frizzled class receptor 7b)
- gfpt1 (glutamine--fructose-6-phosphate transaminase 1)
- gli2a (GLI family zinc finger 2a)
- gli2b (GLI family zinc finger 2b)
- gpc4 (glypican 4)
- gspt1l (G1 to S phase transition 1, like)
- id1 (inhibitor of DNA binding 1, HLH protein)
- igf2bp1 (insulin like growth factor 2 mRNA binding protein 1)
- ism1 (isthmin 1)
- itgav (integrin subunit alpha V)
- krt8 (keratin 8)
- lama1 (laminin subunit alpha 1)
- lamb1a (laminin subunit beta 1a)
- lfng (LFNG O-fucosylpeptide 3-beta-N-acetylglucosaminyltransferase)
- myh10 (myosin, heavy chain 10, non-muscle)
- net1 (neuroepithelial cell transforming 1)
- nog1 (noggin 1)
- notch3 (notch receptor 3)
- nrarpa (NOTCH regulated ankyrin repeat protein a)
- ntn2 (netrin 2)
- paics (phosphoribosylaminoimidazole carboxylase, phosphoribosylaminoimidazole succinocarboxamide synthetase)
- panx1a (pannexin 1a)
- pard6gb (par-6 family cell polarity regulator gamma b)
- pes1 (pescadillo ribosomal biogenesis factor 1)
- plod1a (procollagen-lysine, 2-oxoglutarate 5-dioxygenase 1a)
- plxnb2a.1 (plexin b2a, tandem duplicate 1)
- ptch2 (patched 2)
- rab11a (RAB11a, member RAS oncogene family)
- rbmx (RNA binding motif protein X-linked)
- ror2 (receptor tyrosine kinase-like orphan receptor 2)
- sae1 (SUMO1 activating enzyme subunit 1)
- sfrp1a (secreted frizzled-related protein 1a)
- smarca4a (SWI/SNF related BAF chromatin remodeling complex subunit ATPase 4a)
- smo (smoothened, frizzled class receptor)
- tfap2a (transcription factor AP-2 alpha)
- vangl2 (VANGL planar cell polarity protein 2)
- vclb (vinculin b)
- wls (Wnt ligand secretion mediator)
- wnt5b (wingless-type MMTV integration site family, member 5b)
- yap1 (Yes1 associated transcriptional regulator)
- ybx1 (Y box binding protein 1)
- znf503 (zinc finger protein 503)
